Organism: Mus musculus
Source: miEAA, GO Annotations mature

microRNAs (1):
mmu-miR-138-5p

microRNA set: negative regulation of retinoic acid receptor signaling pathway (GO:0048387)
